HOXB3 (homeobox B3)
Homo sapiens, ChEA3, GTEx co-expression library

Content: the 300 genes whose expression follows the factor's most closely across GTEx samples

Co-expressed genes (299):
HOXB4 HOXB2 HOXA3 FENDRR MYL6 HOXB-AS3 FOXF1 HOXA2 SEMA3A LIMS2 SMTN TACR2 STON1 ROR2 HOXA4 MRGPRF GLP2R MEIS1 FOXP2 PIEZO1 MYLK PGM5 HAND2-AS1 SYNM ANTXR2
HAND2 EML1 NRP2 HOXB5 TGFB1I1 FOXF2 PARVA DHX35 ITGA1 KANK2 ATP2B4 TEAD3 BTC NKX3-2 RBPMS ANKS1A ADAM33 ABL1 PLA2G2C HOXB6 KCNMB1 PLEKHO1 ILK TTC23 PPP1R12A
GJC1 CCDC69 CACNA1H WWTR1 BMP3 DCHS1 DPT CNN1 PDLIM7 BOC LBR TRIOBP FOXP1 ACTG2 EMILIN1 CALD1 KITLG SETD1B TNRC18 SSC5D KCNQ4 PRICKLE2 PDZRN3 TPCN2 SRF
LZTS2 LINC01798 PPP1R12C PGM5P4-AS1 ATF4 TES NKX2-3 EPHA7 TEAD2 SYDE2 BAG2 DDR2 RAP1A NT5DC3 DVL3 NSMCE4A MAB21L2 TBC1D1 MYH11 PTGFRN ACTN1 SAXO6 STON1-GTF2A1L SEMA3C COL6A1
SLC29A1 MYO1C LINC01082 PDE5A GUCY1A1 GTF2A1L MRGPRF-AS1 MAMDC2 ZNF219 HOTAIRM1 NEURL1B PALLD FERMT2 LAMA5 SPOP CTDSP2 SORBS1 LAMA4 LPP SCMH1 UNC45A TSPAN2 GPC4 ADAMTS9-AS1 SEMA3E
MYOCD NME4 PPP1R12B VCL EHD2 FAM138B CORO1C ADH5 EHBP1L1 CAVIN1 PTBP2 LMOD1 HOXB7 COL4A2 DENND2B ARHGEF25 INPPL1 TNFSF12 DES COL6A2 DPYSL3 RRAS ERVFRD-1 SUPT20HL1 MARVELD1
CSRP1 CPT1A TLN1 MYL9 SMIM28 TACC1 SERTAD4-AS1 SLMAP CNTNAP3B AFAP1 NFATC4 SAE1 BCHE CACNA1C DCP1B KLHL23 TMEM252 VIP HMG20B HAND1 DEFB124 SVIL HIF3A KCNMA1 BMPR1A
GOLPH3 CCDC50 STARD9 COL4A6 USP12 MID1 RSPO3 DORIP1 MUS81 LINC01475 LINC01797 LCMT1 SYDE1 EIPR1 CCDC102A FBXL12 PRUNE2 DIP2C-AS1 TRAF5 ARHGAP10 DISP1 MSRB3 TIPE1 SACK1D HDAC7
UBE2Q2 ARHGEF26 ANO6 HEPH STAT6 SLC4A7 NKX6-1 ANKFY1 MAF1 FZD7 COL4A5 SNU13 CCDC9B DNAJC7 OLFML2A LINC01695 ZEB1 SRSF4 ATL2 STX2 OSBPL5 AOC3 KLHL42 RYK ZNF503
RRP8 CAVIN2 HOXB-AS1 CLMP IGHMBP2 LINC01581 NID1 TPSG1 HMCN2 LRRN4CL FBXL22 PBX1 ESYT1 HSPG2 PML HS1BP3 EFCC1 LINC00857 NEK9 LINC02135 JCAD FBXO30 BMP4 PGM5-AS1 RNF150
ANGPTL1 METTL24 TCF7L1 LINC02268 SMC2-DT TRIM47 TUBB6 ADAMTSL4 BLOC1S2 FGL2 GLI3 KIF7 CRTAP TOR1AIP1 TSHZ3 SELENOM ANGPTL2 FUNDC1 YWHAE SYNPO2 LINC01799 DTD1 NXN JPH2 TGFBR3
UBXN10 RNF187 F2RL2 CC2D2A TRMT61A MLST8 NIBAN1 TSPAN11 CHRM2 PDLIM4 LRRC3-DT RASSF3 ABCC1 SMARCE1 DMPK LINC01987 ITIH5 TMEM9B KYAT1 MYADM COL15A1 PDZRN4 GFRA1 TPM1
